# negative regulation of lipid biosynthetic process

Organism: Mus musculus
Source: miEAA, miRPathDB GO Biological process mature

microRNAs (5):
mmu-miR-151-3p, mmu-miR-1a-3p, mmu-miR-463-3p, mmu-miR-378b, mmu-miR-206-3p
